microRNA set: beta-catenin destruction complex (GO:0030877)
Species: Mus musculus
Database: miEAA, GO Annotations indirect mature

microRNAs (47):
mmu-let-7a-5p mmu-let-7b-5p mmu-let-7c-5p mmu-let-7d-5p mmu-let-7e-5p mmu-let-7f-5p mmu-let-7g-5p mmu-let-7i-5p mmu-miR-1192 mmu-miR-124-3p mmu-miR-128-3p mmu-miR-143-5p mmu-miR-149-5p mmu-miR-155-5p mmu-miR-185-5p mmu-miR-1961 mmu-miR-200a-3p mmu-miR-202-3p mmu-miR-203-5p mmu-miR-205-5p mmu-miR-215-5p mmu-miR-223-3p mmu-miR-24-3p mmu-miR-26a-5p mmu-miR-297a-5p
mmu-miR-29b-3p mmu-miR-30e-5p mmu-miR-324-3p mmu-miR-329-3p mmu-miR-344-3p mmu-miR-362-3p mmu-miR-425-5p mmu-miR-434-3p mmu-miR-466f-3p mmu-miR-466m-3p mmu-miR-466o-3p mmu-miR-466q mmu-miR-467f mmu-miR-495-3p mmu-miR-669c-3p mmu-miR-669f-3p mmu-miR-680 mmu-miR-690 mmu-miR-709 mmu-miR-758-3p mmu-miR-9-5p mmu-miR-98-5p
